# autosomal recessive cutis laxa type IIIA

Organism: Caenorhabditis elegans
Source: Alliance of Genome Resources disease annotations
Evidence codes: IEA electronic annotation

A autosomal recessive cutis laxa type III that has material basis in homozygous mutation in the ALDH18A1 gene on chromosome 10q24.

Associated genes (1):
- alh-13 (Glutamate 5-kinase): implicated via orthology, IEA based on ALDH18A1 (Hsa)

Identifier: DOID:0070132
Synonyms: ALDH18A1-RELATED DE BARSY SYNDROME; ARCL3A; CUTIS LAXA-CORNEAL CLOUDING-OLIGOPHRENIA SYNDROME; DE BARSY SYNDROME A
Parent terms: is a autosomal recessive cutis laxa type III
